Organism: Xenopus tropicalis
Source: Alliance of Genome Resources disease annotations
Evidence codes: IEA electronic annotation

Associated genes (9):
- dll4 (delta-like 4): marker via orthology, IEA based on DLL4 (Hsa)
- ephb4 (EPH receptor B4): marker via orthology, IEA based on EPHB4 (Hsa)
- hes1 (hes family bHLH transcription factor 1): marker via orthology, IEA based on HES1 (Hsa)
- hey1 (hes related family bHLH transcription factor with YRPW motif 1): marker via orthology, IEA based on HEY1 (Hsa)
- hey2 (hes related family bHLH transcription factor with YRPW motif 2): marker via orthology, IEA based on HEY2 (Hsa)
- kdr (kinase insert domain receptor): marker via orthology, IEA based on KDR (Hsa)
- notch1 (notch 1 receptor): marker via orthology, IEA based on NOTCH1 (Hsa)
- notch4 (notch 4): marker via orthology, IEA based on NOTCH4 (Hsa)
- pten (phosphatase and tensin homolog): marker via orthology, IEA based on PTEN (Hsa)

Disease: hemangiopericytoma
A hemangiopericytic tumor that is a soft tissue sarcoma and originates in the pericytes in the walls of capillaries.
Identifier: DOID:264
Synonyms: haemangiopericytic meningioma; hemangiopericytomas
Parent terms: is a connective tissue cancer; is a hemangiopericytic tumor
